Organism: Macaca mulatta
Source: Gene Ontology annotations
Aspect: biological process
Evidence codes: IBA biological aspect of ancestor; IEA electronic annotation

Genes annotated directly (2):
- HYAL3 (hyaluronidase 3): involved in, IEA
- TNP2 (transition protein 2): involved in, IBA

GO term: penetration of zona pellucida
The infiltration by sperm of the zona pellucida to reach the oocyte. The process involves digestive enzymes from a modified lysosome called the acrosome, situated at the head of the sperm.
Identifier: GO:0007341
Parent terms: is a multi-multicellular organism process; is a multicellular organismal reproductive process; part of single fertilization
